# Mucous neck cell, Gastric isthmus

Organism: Mus musculus
Source: CellMarker 2.0
Tissue: Gastric isthmus
Condition: normal

Marker genes (1):
- GS-II: experiment (PMID 32709613)

Papers: Mist1+ gastric isthmus stem cells are regulated by Wnt5a and expand in response to injury and inflammation in mice. Gut 2020 (PMID 32709613)
